# PD135190

Organism: Homo sapiens
Source: Probes & Drugs

Targets (4):
- JAK1 (Janus kinase 1): covalent; biochemical pActivity 6.5
- JAK2 (Janus kinase 2): covalent; biochemical pActivity 5.61
- JAK3 (Janus kinase 3): covalent; biochemical pActivity 6.88
- TYK2 (tyrosine kinase 2): covalent; biochemical pActivity 5.47
